Organism: Homo sapiens
Source: Alliance of Genome Resources disease annotations
Evidence codes: IAGP association of genotype and phenotype

Associated genes (1):
- TLL1 (tolloid like 1): implicated, IAGP; IAGP PMID:18830233; IAGP PMID:27418595

Disease: atrial heart septal defect 6
An atrial heart septal defect type 6 that has material basis in heterozygous mutation in the TLL1 gene on chromosome 4q32.
Identifier: DOID:0110111
Synonyms: ASD6; atrial septal defect 6
Parent terms: is a autosomal dominant disease; is a atrial heart septal defect
